# LIVER IRON CONTENT

Organism: Homo sapiens
Source: Enrichr library GWAS Catalog 2025
Set type: genes mapped to variants associated with a trait
Resource: https://www.ebi.ac.uk/gwas

Genes (20):
ASNSD1, BTN1A1, BTN2A2, BTN3A2, CARMIL1, H1-2, H2AC12, H2BC11, H4C3, HFE, KCTD17, OR2B2, SCAND3, SCGN, SLC17A3, SLC40A1, TRIM27, ZNF184, ZNF391, ZSCAN23
